# lipoxin A4 metabolic process

Organism: Sus scrofa
Source: Gene Ontology annotations
Aspect: biological process
Evidence codes: IDA direct assay

The chemical reactions and pathways involving lipoxin A4. Lipoxin A4 is a C20 hydroxy fatty acid having (5S)-, (6R)- and (15S)-hydroxy groups as well as (7E)- (9E)-, (11Z)- and (13E)-double bonds.

Genes annotated directly (1):
- PTGR1 (prostaglandin reductase 1): involved in, IDA PMID:11688989

Further genes annotated to more specific terms (3):
ALOX12, ALOX15, ALOX15B

Identifier: GO:2001302
Synonyms: lipoxin A4 metabolism; LXA4 metabolic process; LXA4 metabolism
Parent terms: is a long-chain fatty acid metabolic process; is a unsaturated fatty acid metabolic process; is a fatty acid derivative metabolic process
Child terms with annotated genes: lipoxin A4 biosynthetic process (3)
